Organism: Homo sapiens
Source: Human Phenotype Ontology gene annotations

Genes with this phenotype in their diseases (17):
- MT-TW (mitochondrially encoded tRNA tryptophan): MELAS (ORPHA:550, very frequent)
- MT-CO3 (mitochondrially encoded cytochrome c oxidase III): MELAS (ORPHA:550, very frequent)
- MT-TQ (mitochondrially encoded tRNA glutamine): MELAS (ORPHA:550, very frequent)
- PIGA (phosphatidylinositol glycan anchor biosynthesis class A): multiple congenital anomalies-hypotonia-seizures syndrome 2 (OMIM:300868, 1/1)
- ZEB2 (zinc finger E-box binding homeobox 2): Mowat-Wilson syndrome (OMIM:235730, 40.7%)
- MT-TS2 (mitochondrially encoded tRNA serine 2 (AGU/C)): MELAS (ORPHA:550, very frequent)
- MT-ND6 (mitochondrially encoded NADH dehydrogenase 6): MELAS (ORPHA:550, very frequent)
- MT-ND5 (mitochondrially encoded NADH dehydrogenase 5): MELAS (ORPHA:550, very frequent)
- RNU4-2 (RNA, U4 small nuclear 2): neurodevelopmental disorder with hypotonia, brain anomalies, distinctive facies, and absent language (OMIM:620851, 5/10)
- MT-ND4 (mitochondrially encoded NADH dehydrogenase 4): MELAS (ORPHA:550, very frequent)
- MT-TF (mitochondrially encoded tRNA phenylalanine): MELAS (ORPHA:550, very frequent)
- MT-CO1 (mitochondrially encoded cytochrome c oxidase I): MELAS (ORPHA:550, very frequent)
- MT-ND1 (mitochondrially encoded NADH dehydrogenase 1): MELAS (ORPHA:550, very frequent)
- MT-TH (mitochondrially encoded tRNA histidine): MELAS (ORPHA:550, very frequent)
- MT-CO2 (mitochondrially encoded cytochrome c oxidase II): MELAS (ORPHA:550, very frequent)
- MT-TL1 (mitochondrially encoded tRNA leucine 1 (UUA/G)): MELAS (ORPHA:550, very frequent)
- MT-TS1 (mitochondrially encoded tRNA serine 1 (UCN)): MELAS (ORPHA:550, very frequent)

Further genes annotated to more specific terms (9):
FDXR KDM1A NACC1 NARS1 PSAT1 SLC2A1 STRADA TMX2 WARS2

Phenotype: Aplasia/Hypoplasia of the cerebral white matter
Absence or underdevelopment of the cerebral white matter.
Identifier: HP:0012429
Synonyms: Absent/small cerebral white matter; Absent/underdeveloped cerebral white matter
Parent terms: is a Abnormal cerebral white matter morphology
Child terms with annotated genes: Cerebral white matter hypoplasia (11)
